# dermal atrophy

Organism: Homo sapiens
Source: Harmonizome dataset HPO Gene-Disease Associations
Set type: phenotype
Association: gene-phenotype associations by mapping disease genes to disease phenotypes
Measurement: association by data aggregation

Genes (45):
ABCC6, AIP, B4GALT7, COL1A1, COL1A2, COL3A1, COL5A1, COL5A2, COL7A1, CUL4B, DDB2, DKC1, DST, ERCC2, ERCC3, ERCC6, FBN1, FERMT1, GNAS, HDAC8, ITGA6, ITGB4, LAMA3, LAMB3, LAMC2,
LMNA, PDE11A, PDE8B, POLD1, POLH, PORCN, PRKAR1A, RECQL4, SH3BP2, SLC39A13, SMAD3, TERC, TFAP2A, TGFBR1, TGFBR2, TNXB, TP63, XPA, XPC, ZMPSTE24

Link: http://compbio.charite.de/hpoweb/showterm?id=HP:0004334
